PIP2(20:2(11Z,14Z)/18:2(9Z,12Z))
Homo sapiens, Harmonizome dataset HMDB Metabolites of Enzymes

Link: http://www.hmdb.ca/metabolites/HMDB10121
Set type: metabolite
Association: protein-metabolite associations by manual literature curation
Measurement: association by literature curation

Genes (80):
- PLCB1 (phospholipase C beta 1)
- PITPNM2 (phosphatidylinositol transfer protein membrane associated 2)
- ATP9A (ATPase phospholipid transporting 9A)
- PLCH1 (phospholipase C eta 1)
- PLCB2 (phospholipase C beta 2)
- PIGQ (phosphatidylinositol glycan anchor biosynthesis class Q)
- PIK3CG (phosphatidylinositol-4,5-bisphosphate 3-kinase catalytic subunit gamma)
- ATP11C (ATPase phospholipid transporting 11C (ATP11C blood group))
- ATP11B (ATPase phospholipid transporting 11B (putative))
- PLCXD3 (phosphatidylinositol specific phospholipase C X domain containing 3)
- PIGV (phosphatidylinositol glycan anchor biosynthesis class V)
- PLCD1 (phospholipase C delta 1)
- PIGM (phosphatidylinositol glycan anchor biosynthesis class M)
- PTDSS2 (phosphatidylserine synthase 2)
- PLCG2 (phospholipase C gamma 2)
- PLCXD2 (phosphatidylinositol specific phospholipase C X domain containing 2)
- ATP8B1 (ATPase phospholipid transporting 8B1)
- PITPNC1 (phosphatidylinositol transfer protein cytoplasmic 1)
- CAVIN2 (caveolae associated protein 2)
- PLCB4 (phospholipase C beta 4)
- PLCG1 (phospholipase C gamma 1)
- PIK3C3 (phosphatidylinositol 3-kinase catalytic subunit type 3)
- ATP11A (ATPase phospholipid transporting 11A)
- PTDSS1 (phosphatidylserine synthase 1)
- PIGG (phosphatidylinositol glycan anchor biosynthesis class G (EMM blood group))
- PIGF (phosphatidylinositol glycan anchor biosynthesis class F)
- PIK3CB (phosphatidylinositol-4,5-bisphosphate 3-kinase catalytic subunit beta)
- ATP8A2 (ATPase phospholipid transporting 8A2)
- PISD (phosphatidylserine decarboxylase)
- ATP8A1 (ATPase phospholipid transporting 8A1)
- PIGX (phosphatidylinositol glycan anchor biosynthesis class X)
- PIGT (phosphatidylinositol glycan anchor biosynthesis class T)
- PLCE1 (phospholipase C epsilon 1)
- PLSCR5 (phospholipid scramblase family member 5)
- PLSCR2 (phospholipid scramblase 2)
- PREX1 (phosphatidylinositol-3,4,5-trisphosphate dependent Rac exchange factor 1)
- PITPNB (phosphatidylinositol transfer protein beta)
- ATP8B2 (ATPase phospholipid transporting 8B2)
- PIGZ (phosphatidylinositol glycan anchor biosynthesis class Z (Gwada blood group))
- ATP10A (ATPase phospholipid transporting 10A (putative))
- PIGL (phosphatidylinositol glycan anchor biosynthesis class L)
- PLCH2 (phospholipase C eta 2)
- PIGB (phosphatidylinositol glycan anchor biosynthesis class B)
- PIK3CA (phosphatidylinositol-4,5-bisphosphate 3-kinase catalytic subunit alpha)
- PLCD3 (phospholipase C delta 3)
- ACAP1 (ArfGAP with coiled-coil, ankyrin repeat and PH domains 1)
- PIGW (phosphatidylinositol glycan anchor biosynthesis class W)
- PLCZ1 (phospholipase C zeta 1)
- PIGY (phosphatidylinositol glycan anchor biosynthesis class Y)
- PLSCR4 (phospholipid scramblase 4)
- PLCD4 (phospholipase C delta 4)
- PIP4P1 (phosphatidylinositol-4,5-bisphosphate 4-phosphatase 1)
- ATP10B (ATPase phospholipid transporting 10B (putative))
- PITPNM3 (PITPNM family member 3)
- PLTP (phospholipid transfer protein)
- PLSCR3 (phospholipid scramblase 3)
- PLCB3 (phospholipase C beta 3)
- INPP5D (inositol polyphosphate-5-phosphatase D)
- ATP8B3 (ATPase phospholipid transporting 8B3)
- PITPNM1 (phosphatidylinositol transfer protein membrane associated 1)
- PIGH (phosphatidylinositol glycan anchor biosynthesis class H)
- PIGA (phosphatidylinositol glycan anchor biosynthesis class A)
- PIP4P2 (phosphatidylinositol-4,5-bisphosphate 4-phosphatase 2)
- TPTE2 (transmembrane phosphoinositide 3-phosphatase and tensin homolog 2)
- PIGN (phosphatidylinositol glycan anchor biosynthesis class N)
- PIGU (phosphatidylinositol glycan anchor biosynthesis class U)
- PITPNA (phosphatidylinositol transfer protein alpha)
- PIGC (phosphatidylinositol glycan anchor biosynthesis class C)
- PIK3CD (phosphatidylinositol-4,5-bisphosphate 3-kinase catalytic subunit delta)
- ATP8B4 (ATPase phospholipid transporting 8B4 (putative))
- PLA1A (phospholipase A1 member A)
- PTEN (phosphatase and tensin homolog)
- PLCXD1 (phosphatidylinositol specific phospholipase C X domain containing 1)
- ATP10D (ATPase phospholipid transporting 10D (putative))
- PIGO (phosphatidylinositol glycan anchor biosynthesis class O)
- INPPL1 (inositol polyphosphate phosphatase like 1)
- PLEKHA8 (pleckstrin homology domain containing A8)
- PLSCR1 (phospholipid scramblase 1)
- ASAP1 (ArfGAP with SH3 domain, ankyrin repeat and PH domain 1)
- PIGS (phosphatidylinositol glycan anchor biosynthesis class S)
